Organism: Mus musculus
Source: MSigDB 2026.2.Mm, Mammalian Phenotype Ontology

Members (6):
Pitx2, Nog, Fgf10, Lhx3, Fgfr2, Nkx2-1

Gene set: MP_ABNORMAL_RATHKE_S_POUCH_APOPTOSIS
any change in the timing or number of Rathke's pouch cells undergoing programmed cell death
Exact source: MP:0013352
